Organism: Mus musculus
Source: miEAA, miRTarBase mature

microRNAs (1):
mmu-miR-541-5p

microRNA set: Ndufv1
